# ZBTB43 (zinc finger and BTB domain containing 43)

Organism: Homo sapiens
Source: ChEA3 tissue library, brain
Content: genes co-expressed with the factor in samples of this tissue

Co-expressed genes (300):
GAN, SAMD8, NUP50, PARP15, RP11-281B1.2, TRAPPC3L, HTN1, RP11-749H20.3, ZC3H11D, CYSLTR1, LDHAL6CP, TCAF2, ASTN2, CFAP69, EML4, REXO1L1P, TPH2, C1GALT1C1L, KIR3DX1, THUMPD1, RDH16, AKR1B15, RP11-153M7.3, POTEC, NDE1P2,
RP1-76C18.1, RSRC2, TEX35, SENP5, ACSM2A, KCNE4, ALPK1, GALR1, TCF23, OLA1P3, SREK1, CTD-2554C21.2, RPAP2, TIGD1, TMEM212, CHD9, AP002962.1, KYNU, LINC02898, ITK, TECRL, ZNF292, RP11-307A17.2, NXNL2, GADL1,
IKZF3, WDPCP, KLRD1, FCRL5, TOGARAM2, C4BPB, ATP10B, ATRX, MORC4, ZNF471, SLFN12L, MIPOL1, DELEC1, AL023806.1, CCL28, TRIM35, LCLAT1, ZNF286A, RASEF, SPATA6L, ZNF638, UGT2A1, MCOLN3, MYLK3, HSD17B2,
NIBAN3, CLN5, SLC22A25, UGT1A1, RBPJ, SFT2D2, PHIP, FAM227A, FRK, IYD, ZBTB25, EIF4E, FMO5, ANKRD36C, OPHN1, ASB3, MYORG, CCDC122, TFPI, WNK3, FAM228B, ABCC9, ACOT11, RP11-455G16.1, MCOLN2,
ZNF518B, CCDC125, SPTLC3, TNFRSF9, PDS5B, MRPL42, ADH4, PPP1R12A, CCDC169, ARHGAP15, EYS, SACK1F, HCAR1, SHISA9, CTCFL, TPCN2, OR7D2, SERPINA10, HTRA4, POGLUT1, FAM241A, CSNK1A1, RP11-526A4.1, EFCAB3, ANKRD10,
PCDHA4, GCSAML, TOB1, PATE4, C6orf62, BAZ2B, SUCLG2P4, MDM4, LY9, TMEM236, CYP4F8, ZSCAN30, KMT2E, ORC4, MPPED2, PRRG4, TNRC6B, SLC5A1, REV3L, INSL6, KLHL28, FSIP2, GTF2IP7, C1orf56, OR4A14P,
SULT1B1, MAB21L3, IAH1, AGO3, TMC2, ANKRD36, TCF4, ARID2, GABPB2, XRN1, CRACR2A, MYOM3, SOD2, BNIP3P33, SGK3, TMEM182, RP11-453N18.1, NBPF14, CAPS2, ACSM2B, POLR2J3, RP11-568K15.1, CYP3A5, AMD1P4, MIR1915HG,
HTN3, EPPIN, TOR1AIP2, TSC22D2, CNOT9, HELB, PUS7L, IST1, TRMT11, ADAM32, TMEM154, PDE6A, CRX, AL365202.1, XAF1, KCNK6, FAM76A, INTS6, EFHC1, ZNF518A, DNAJC16, RP11-124L9.2, ZNF665, LINC02210, ABCA9,
ADNP, PPIP5K2, DYNAP, SRSF6, CPN2, CCAR1, FBXO15, ZNF844, ALG10B, ATP5F1AP10, STRN3, CA5B, TBC1D32, CHP2, SH2D6, CASP14, ZNF562, DCLRE1C, TBC1D8B, KANSL1L, NOS1, G2E3, KDM5A, ADGRE2, SLC35F1,
NHSL1, STAG3L3, EPM2AIP1, ZNF774, MTPAP, NFIA, MEIOC, SKINT1L, EPHA4, SNRPGP10, REL, ATP9B, ANKLE1, SEC22A, DMRTA2, NUDT19, DPYSL2, GGT6, MMS22L, INTU, LRRC74B, RANBP17, TMEM33, GLB1L3, IGDCC4,
LECT2, PAFAH1B2, CYB5R5, MAP1B, CAPZA1, AICDA, ERVW-1, ZNF670-ZNF695, G6PC1, IRAK4, IGFL4, ODF2L, MIER1, ABCA6, EFCAB5, PGGT1B, RP4-635E18.9, EYA3, PTPN7, ACVR2A, ARID4A, TP53BP1, MCTP2, PINLYP, NLGN1,
FBXL20, AC008072.1, VNN3P, ANKRD36B, PRDM14, TOPORS, ADAMTSL3, ADGRF1, SPN, UBA6, KCNJ5, STMN1, GSG1, MPV17L, NPIPA7, ZNF286B, PTBP2, ZNF37A, OPRD1, RP11-10O17.1, ABO, CLEC7A, PHC3, RP11-460G11.2, REDIC1
